Organism: Nakaseomyces glabratus CBS 138
Source: Gene Ontology annotations
Aspect: biological process
Evidence codes: IEA electronic annotation

Genes annotated directly (1):
- CAGL0K00913g: acts upstream of or within, IEA

GO term: folic acid biosynthetic process
The chemical reactions and pathways resulting in the formation of folic acid, pteroylglutamic acid.
Identifier: GO:0046656
Synonyms: folate biosynthesis; folate biosynthetic process; folic acid anabolism; folic acid biosynthesis; folic acid formation; folic acid synthesis
Parent terms: is a folic acid-containing compound biosynthetic process; is a water-soluble vitamin biosynthetic process; is a dicarboxylic acid biosynthetic process; is a folic acid metabolic process
